GO term: MHC protein binding
Species: Drosophila melanogaster
Database: Gene Ontology annotations
Description: Binding to a major histocompatibility complex molecule; a set of molecules displayed on cell surfaces that are responsible for lymphocyte recognition and antigen presentation.
Identifier: GO:0042287
Synonyms: major histocompatibility complex binding
Parent terms: is a signaling receptor binding
Aspect: molecular function
Evidence codes: IBA biological aspect of ancestor

Genes annotated directly (1):
- CG4080 (uncharacterized protein): enables, IBA
